HSPA12A
Homo sapiens, Enrichr library BioPlex 2017

Set type: proteins that physically interact with the named protein or belong to its complex
Resource: http://bioplex.hms.harvard.edu/

Genes (17):
- WBP1 (WW domain binding protein 1)
- DKKL1 (dickkopf like acrosomal protein 1)
- USP32 (ubiquitin specific peptidase 32)
- GLMP (glycosylated lysosomal membrane protein)
- LAMP3 (lysosome associated membrane protein 3)
- MGST3 (microsomal glutathione S-transferase 3)
- ART3 (ADP-ribosyltransferase 3 (inactive))
- LAMP2 (lysosome associated membrane protein 2)
- MISP (mitotic spindle positioning)
- PODXL (podocalyxin like)
- TGOLN2 (trans-golgi network protein 2)
- TMEM51 (transmembrane protein 51)
- BSG (basigin (Ok blood group))
- FAM174A (family with sequence similarity 174 member A)
- CCL22 (C-C motif chemokine ligand 22)
- TNF (tumor necrosis factor)
- ZNG1B (Zn regulated GTPase metalloprotein activator 1B)
